Organism: Mus musculus
Source: TFLink, small- and large-scale evidence

Targets (49):
- Nr5a1 (nuclear receptor subfamily 5, group A, member 1)
- Mapk8ip2 (mitogen-activated protein kinase 8 interacting protein 2)
- Scn2a (sodium channel, voltage-gated, type II, alpha)
- Bmp4 (bone morphogenetic protein 4)
- Fbll1 (fibrillarin-like 1)
- Tbx2 (T-box 2)
- Mrpl48 (mitochondrial ribosomal protein L48)
- Gprin1 (G protein-regulated inducer of neurite outgrowth 1)
- Cacng2 (calcium channel, voltage-dependent, gamma subunit 2)
- Yif1a (Yip1 interacting factor homolog A (S. cerevisiae))
- Gm20715
- Cacng3 (calcium channel, voltage-dependent, gamma subunit 3)
- Myf5 (myogenic factor 5)
- Hesx1 (homeobox gene expressed in ES cells)
- Fshb (follicle stimulating hormone beta)
- Isl1 (ISL1 transcription factor, LIM/homeodomain)
- Nptxr (neuronal pentraxin receptor)
- Scg2 (secretogranin II)
- Ric8b (RIC8 guanine nucleotide exchange factor B)
- Rwdd2b (RWD domain containing 2B)
- Tbx15 (T-box 15)
- Tbx1 (T-box 1)
- Scamp5 (secretory carrier membrane protein 5)
- Foxj1 (forkhead box J1)
- Glra1 (glycine receptor, alpha 1 subunit)
- Plod1 (procollagen-lysine, 2-oxoglutarate 5-dioxygenase 1)
- Meis3 (Meis homeobox 3)
- Tbx4 (T-box 4)
- Ogdhl (oxoglutarate dehydrogenase-like)
- Tbx6 (T-box 6)
- Tbx5 (T-box 5)
- Depdc1b (DEP domain containing 1B)
- Cadps (Ca2+-dependent secretion activator)
- Gata4 (GATA binding protein 4)
- Acsl6 (acyl-CoA synthetase long-chain family member 6)
- Schip1 (schwannomin interacting protein 1)
- Dlx2 (distal-less homeobox 2)
- Mef2c (myocyte enhancer factor 2C)
- Tpt1 (tumor protein, translationally-controlled 1)
- Rbm25 (RNA binding motif protein 25)
- Amelx (amelogenin, X-linked)
- Mga (MAX gene associated)
- Htr1a (5-hydroxytryptamine (serotonin) receptor 1A)
- Cyb5r4 (cytochrome b5 reductase 4)
- Bdnf (brain derived neurotrophic factor)
- Myod1 (myogenic differentiation 1)
- Gad1 (glutamate decarboxylase 1)
- Lef1 (lymphoid enhancer binding factor 1)
- Litaf (LPS-induced TN factor)

Transcription factor: Pitx2 (paired-like homeodomain transcription factor 2)
